Organism: Rattus norvegicus
Source: Alliance of Genome Resources disease annotations
Evidence codes: IEA electronic annotation

Associated genes (2):
- Ak2-ps3 (adenylate kinase 2, pseudogene 3): implicated via orthology, IEA based on AK2 (Hsa), ak2 (Dre)
- Ak2 (adenylate kinase 2): implicated via orthology, IEA based on AK2 (Hsa), ak2 (Dre)

Disease: reticular dysgenesis
A severe combined immunodeficiency that is the most severe form of SCID and has material basis in mutations in the gene encoding mitochondrial adenylate kinase 2. It is characterized by congenital agranulocytosis, lymphopenia, and lymphoid and thymic hypoplasia with absent cellular and humoral immunity functions.
Identifier: DOID:0060020
Synonyms: aleukocytosis; congenital aleukia; De Vaal disease; DeVaal disease; Hematopoietic Hypoplasia, Generalized; immunoerythromyeloid hypoplasia
Parent terms: is a autosomal recessive disease; is a leukopenia; is a severe combined immunodeficiency
